microRNA set: NONHSAG050167
Species: Homo sapiens
Database: miEAA, NPInter mature

microRNAs (3):
- hsa-miR-204-3p
- hsa-miR-211-3p
- hsa-miR-214-5p
